Yolk
Homo sapiens, Harmonizome dataset COMPARTMENTS Text-mining Protein Localization Evidence Scores 2025

The cytoplasmic part that serves as a nutrient reserve or energy source for the developing embryo. (Gene Ontology, GO_0060417)

Link: http://amigo.geneontology.org/amigo/term/GO:0060417
Set type: cellular component
Association: protein-cellular component associations from automated text-mining of biomedical literature
Measurement: association by text-mining

Genes (466):
CSNK2B, CTSD, BMP6, UNC119, RAB5A, ONECUT3, FSHR, CTSB, CTSL, MON1A, LHCGR, ADIRF, APOB, FSHB, FBF1, LGALS4, MYH14, SRRM5, CTSS, GDF9, LACTBL1, LYST, DENND1A, BMP15, PPA1,
FMN2, INHA, RAB11A, ZNF84, MTTP, INHBB, H2BC21, ESS2, EIF5AL1, UTRN, ZP2, CYP4V2, LHB, HSD17B8, POTEF, NPM2, PFN4, PFN3, GULP1, KLC1, KIF5B, CMKLR2, VMAC, PFN1, JTB,
RAB10, KLF3, ACKR4, FOXR1, FIGLA, VPS41, DMRT1, STAU1, GNRH1, NR1I2, TACC1, DNAJC13, SLAMF6, LECT2, CCZ1B, STK16, INTS9, CYP19A1, NOBOX, VPS16, VPS18, PDLIM7, GBX1, CDK1, RAB35,
PADI6, VPS8, PLCD1, LZTS1, RASAL2, SPPL2B, MELTF, AMH, EEF1A1, BICD1, ZAR1, DCTN2, GKN1, NR5A1, ONECUT2, LAMP1, RPS14, AMPH, CTSV, GNRH2, SLC66A1, IGDCC3, MEX3D, ZP3, MAPRE3,
ABCB9, PHGDH, AMHR2, SEL1L2, PAQR6, GNRHR, ANXA7, H2BK1, GOLPH3, H2BW1, H2BC12L, H2BW2, TBL1X, H2BC13, H2BC18, H2BC17, H2BC14, H2BC9, H2BC26, INS, CYP17A1, H2BC15, AHNAK2, H2BC3, H2BC11,
SLC43A2, H2BC12, CDC42, PAQR9, DNAH8, NUP210, RABIF, CTSZ, H2BC1, CCNI, H2BC4, DSPP, LDLR, H2BC5, LGMN, AHNAK, RBL1, DAZL, BIN1, SOX30, SP2, PGRMC1, SPPL2A, VPS11, SULT6B1,
CLTCL1, EXOC2, COIL, FGF8, GPKOW, MAP7, PABPN1L, FEM1B, VLDLR, VWF, CKAP5, DAAM1, CCDC90B, CLIP1, HMCN2, MADD, SLC7A7, CYP11A1, EPS15, CAV1, HSPB7, PXDNL, FOXA3, PXDN, SGK1,
DYNC1H1, KCTD20, RABEP1, RPL7A, CLTC, TBC1D13, ANXA8L1, EPRS1, ECT2, TMEM175, SCGB1D4, SLC15A1, NFE2L3, TGFB1, LIX1L, CFAP161, PGRMC2, PAQR5, CLASRP, CALM3, FGB, TRA2B, EGF, APOC1, CTSC,
DGAT2, SUSD6, MSN, DOCK1, BLOC1S2, DNAAF2, MYO5A, CDH17, ESR1, KTN1, MYO5B, CBY2, MON2, CYTH1, ATG3, SGCA, SMAD4, HSD3B1, CTNNB1, MYO5C, FOXL3, DEPDC1, HEPH, ARF6, SRY,
GABARAP, MYL4, ACTRT3, DYSF, BLOC1S3, SMAD2, CALML6, CALML4, CALML3, CALML5, CISH, PIK3C3, RPL32, S100A10, TMEM170A, H2AC20, CHRD, KIFBP, H2AC19, CDX1, DHRS2, PIWIL4, AJM1, FHL5, CYP26B1,
FGF16, VPS39, SIRAL1, SLC6A19, PIWIL1, SLCO6A1, FGF17, PTGES, ZPLD1, TECR, PIH1D2, UNC13B, ALDH18A1, SPSB2, CTRL, TRIM72, FGF9, COG8, RBSN, APPL1, EEF1A2, PAQR8, BECN1, ATP6V1B2, MEI1,
CTSA, PASD1, GPC3, DCLK1, NEMP1, PNKD, NDUFAF3, PHTF1, RPS6KB2, ARL6, SLC3A1, RAB21, AASDH, CFL2, PPIE, SEBOX, MCOLN1, FGF22, FGF6, IFT122, HOXD13, FGF20, PPRC1, ZNF93, ACTRT2,
ETF1, ARL5B, AGFG1, SHMT1, FGF18, FAXDC2, UNC119B, FGF3, NUMA1, CERS1, SLC36A2, FGF5, MRPL34, SLC25A3, ADPRHL1, ZNF2, EBNA1BP2, SNX3, ACSL1, SLC36A1, CFAP57, LAMP5, AKT1, NKRF, GJB7,
ATG7, DBI, NDUFAB1, LOC102724560, ZNF77, GJA8, FGF4, ATP4A, ATP12A, GBE1, FGF10, NECTIN3, HAO1, DNAH5, COXFA4, CFP, AP2S1, COG3, SPIRE1, GJB2, TYRP1, ABCD3, IRF6, FGF7, NANOS3,
ZYG11A, BLOC1S6, YWHAE, TGFBRAP1, LSM14A, B3GNT7, FTSJ1, SPSB3, SIX3, FZR1, SLC6A18, THEMIS, CHST7, H3-7, H3-5, H3C13, RSPH1, H3-4, ECD, FGG, SMPD1, H3C7, H3-3B, GJA10, FXYD7,
RPL36, TELO2, SCD, MBD3L2, HMCN1, SCFD1, GGCT, FXYD4, CHMP2A, GLO1, TENT2, CPAP, GPHB5, TRRAP, KLC3, CCNL2, PACC1, PLEKHF2, SLC30A2, TTC28, F8, RPS17, CD300C, FOXL2, GABARAPL2,
NPBWR1, VPS72, ACVRL1, EXOC3, MILR1, LIPJ, ADGB, BECN2, CIPC, CFAP53, OTX1, PCDH8, ELOVL1, GAPDH, NEXMIF, ZP4, RACGAP1, CTRB2, FITM1, FZD2, WDR35, PGLYRP1, CTRB1, RAB8A, LIPN,
PAX9, PRTG, LRBA, ADCK2, GJD2, CD163L1, EPN3, SDF4, CACNA1S, PTGER1, DCTN1, CTBS, AMY2B, SNAP91, CACNA1E, RRH, TFRC, CYP26A1, PNPLA2, HSDL2, KPNA2, TMOD4, PHB1, PTGES2, LIN7A,
ABCC4, LIN7B, UBE2I, EPN2, SERPINA6, SYPL1, CPEB1, WLS, FST, ZNF655, LIPM, FURIN, HEBP2, VPS45, OTOA, RAB38
